GAD Gene-Disease Associations
Organism: Homo sapiens
Source: Harmonizome
Gene-disease associations curated from genetic association studies

TTR (massive leptomeningeal amyloidosis; disease cluster belonging to disease group other (Genetic Association Database))
RET (sporadic pheochromocytoma)
SLC6A2, SLC6A4 (antidepressant adverse effects; disease cluster belonging to disease group pharmacogenomic (Genetic Association Database))
EPHX1, FSHB, INS (polycystic ovary syndrome.; A complex disorder characterized by infertility, HIRSUTISM; OBESITY; and various menstrual disturbances such as OLIGOMENORRHEA; AMENORRHEA; ANOVULATION. Polycystic ovary syndrome is usually associated with bilateral enlarged ovaries studded with atretic follicles, not with cysts. The term, polycystic ovary, is misleading. (Experimental Factor Ontology, EFO_0000660))
UGT2B7 (morphine glucuronidation; androsterone; menthol; disease cluster belonging to disease group other (Genetic Association Database))
APOB, APOE (spina bifida cystica)
HSD17B1 (estramustine phospate side-effects; disease cluster belonging to disease group unknown (Genetic Association Database))
CFTR (cryptorchidism; oligospermia; disease cluster belonging to disease group developmental (Genetic Association Database))
GSTM1, GSTT1, UGT1A1 (jaundice, neonatal)
NRG3 (parental expressed emotion ; adhd; disease cluster belonging to disease group psych (Genetic Association Database))
IL6 (social position; disease cluster belonging to disease group psych (Genetic Association Database))
DSG1, HLA-DRB1, KIR2DS1, KIR2DS3, KIR3DS1 (pemphigus foliaceus)
TLR4 (chlamydia trachomatis; disease cluster belonging to disease group infection (Genetic Association Database))
CYP2C9 (cocarcinogenesis; neoplasms; disease cluster belonging to disease group cancer (Genetic Association Database))
STAT6 (drs)
TLR4 (vaginal micro-flora; disease cluster belonging to disease group infection (Genetic Association Database))
APOE (persistent vegetative state)
GNB3 (dizziness; syncope; disease cluster belonging to disease group unknown (Genetic Association Database))
AQP1 (mild hdn; disease cluster belonging to disease group other (Genetic Association Database))
MTHFR, NOS3, TYMS, VEGFA (hemifacial spasm; A segmental myoclonus of muscles innervated by the facial nerve. (Human Phenotype Ontology, HP_0010828))
SRD5A2 (androgen)
DRD4, MAOA, SLC6A4 (child temperament; disease cluster belonging to disease group psych (Genetic Association Database))
DRD1, DRD2, DRD3, DRD4, DRD5 (temperament traits; disease cluster belonging to disease group psych (Genetic Association Database))
ACE, MTHFR (leukoaraiosis; An abnormality of the cerebral white matter. (Human Phenotype Ontology, HP_0002500))
CYP2C19 (carisoprodol pharmacokinetics; disease cluster belonging to disease group pharmacogenomic (Genetic Association Database))
KRAS, MUTYH (adenomatous polyposis coli; microsatellite instability; disease cluster belonging to disease group cancer (Genetic Association Database))
ATP7B (wilson disease; OMIM mapping confirmed by DO. [SN]. (Human Disease Ontology, DOID_893))
ABCB1 (9-hydroxyrisperidone; risperidone; disease cluster belonging to disease group pharmacogenomic (Genetic Association Database))
HBB (sickle cell; An erythrocyte shaped like a sickle or crescent owing to the presence of hemoglobin S, seen in sickle cell anemia and other sickle cell diseases. (BRENDA Tissue and Enzyme Source Ontology, BTO_0002656))
AR (cognitive function in older men; disease cluster belonging to disease group aging (Genetic Association Database))
